# Destruxin B CTD 00001859

Organism: Homo sapiens
Source: Enrichr library DSigDB
Set type: genes related to a drug: targets, kinase assay hits, perturbation signatures and literature links
Resource: http://tanlab.ucdenver.edu/DSigDB/DSigDBv1.0/

Genes (36):
ANXA5 BAK1 BAX BCL2 BCL2L1 BID BIRC5 CASP3 CASP8 CASP9 CCND1 CDH1 CDH2 CHUK CTNNB1 FADD FOS GMNN IDH1 JUN MMP2 MMP9 MYC NFE2L2 NFKBIA
NR0B1 PARP1 PAX8 PECAM1 PLAU RELA SNAI2 STK33 TCF4 TDP1 VIM
